Organism: Gallus gallus
Source: Gene Ontology annotations
Aspect: biological process
Evidence codes: IBA biological aspect of ancestor

Genes annotated directly (1):
- ASRGL1 (asparaginase like 1): involved in, IBA

GO term: L-asparagine catabolic process
The chemical reactions and pathways resulting in the breakdown of L-asparagine.
Identifier: GO:0006530
Synonyms: asparagine breakdown; asparagine catabolism; asparagine degradation
Parent terms: is a amino acid catabolic process; is a proteinogenic amino acid catabolic process
